Psoriasiform Eczema
Homo sapiens, Harmonizome dataset DisGeNET Gene-Disease Associations

Link: https://www.disgenet.org/browser/0/1/0/C0262985
Set type: disease
Association: gene-disease associations curated from genetic association studies
Measurement: genetic association by data aggregation from genome-wide association and other genetic association studies

Genes (62):
- HLA-DRB1 (major histocompatibility complex, class II, DR beta 1)
- IL23A (interleukin 23 subunit alpha)
- CCL20 (C-C motif chemokine ligand 20)
- P2RX7 (purinergic receptor P2X 7)
- IL10 (interleukin 10)
- TET2 (tet methylcytosine dioxygenase 2)
- TRPA1 (transient receptor potential cation channel subfamily A member 1)
- IL17A (interleukin 17A)
- CDK1 (cyclin dependent kinase 1)
- HSH2D (hematopoietic SH2 domain containing)
- HLA-DQB1 (major histocompatibility complex, class II, DQ beta 1)
- CAV1 (caveolin 1)
- IL1A (interleukin 1 alpha)
- CSF3 (colony stimulating factor 3)
- ACKR2 (atypical chemokine receptor 2)
- ZNF750 (zinc finger protein 750)
- IFNG (interferon gamma)
- SDC1 (syndecan 1)
- IFI16 (interferon gamma inducible protein 16)
- IL21R (interleukin 21 receptor)
- TNF (tumor necrosis factor)
- IL17C (interleukin 17C)
- LIG4 (DNA ligase 4)
- IL22 (interleukin 22)
- DSG1 (desmoglein 1)
- HLA-B (major histocompatibility complex, class I, B)
- CARD14 (caspase recruitment domain family member 14)
- KRT16 (keratin 16)
- CACNA1G (calcium voltage-gated channel subunit alpha1 G)
- HLA-C (major histocompatibility complex, class I, C)
- TP63 (tumor protein p63)
- GPR15 (G protein-coupled receptor 15)
- IL36R (interleukin 36 receptor)
- CXCL8 (C-X-C motif chemokine ligand 8)
- SLC29A3 (solute carrier family 29 member 3)
- GATA3 (GATA binding protein 3)
- TTC7A (tetratricopeptide repeat domain 7A)
- MSMO1 (methylsterol monooxygenase 1)
- NFKB2 (nuclear factor kappa B subunit 2)
- RARRES2 (retinoic acid receptor responder 2)
- S100A8 (S100 calcium binding protein A8)
- PDCD1 (programmed cell death 1)
- SLURP1 (secreted LY6/PLAUR domain containing 1)
- IL18 (interleukin 18)
- CCR6 (C-C motif chemokine receptor 6)
- POLD1 (DNA polymerase delta 1, catalytic subunit)
- SLC15A4 (solute carrier family 15 member 4)
- ICAM1 (intercellular adhesion molecule 1)
- TRPV1 (transient receptor potential cation channel subfamily V member 1)
- IRF2BP2 (interferon regulatory factor 2 binding protein 2)
- TLR8 (toll like receptor 8)
- AP1S3 (adaptor related protein complex 1 subunit sigma 3)
- TLR7 (toll like receptor 7)
- IL6 (interleukin 6)
- IL22RA2 (interleukin 22 receptor subunit alpha 2)
- VCAM1 (vascular cell adhesion molecule 1)
- FLII (FLII actin remodeling protein)
- FOXP3 (forkhead box P3)
- CXCR4 (C-X-C motif chemokine receptor 4)
- ITGB2 (integrin subunit beta 2)
- HMGB1 (high mobility group box 1)
- IL36RN (interleukin 36 receptor antagonist)
